purine ribonucleotide biosynthetic process (GO:0009152)
Saccharomyces cerevisiae, YeastEnrichr library GO Biological Process 2018

Set type: genes annotated to a Gene Ontology biological process

Genes (14):
ADK1, APT1, CAB1, CAB2, CAB3, CAB4, CAB5, GUA1, GUK1, IMD2, IMD3, IMD4, SIS2, VHS3
